Organism: Homo sapiens
Source: DisGeNET, all sources
Class: Neoplastic Process

Score 0.3 or more (2):
IFNA1 IL2

Score 0.1 to 0.3 (8):
- BUB1 (BUB1 mitotic checkpoint serine/threonine kinase)
- BUB1B (BUB1 mitotic checkpoint serine/threonine kinase B)
- FH (fumarate hydratase)
- NAB2 (NGFI-A binding protein 2)
- STAT6 (signal transducer and activator of transcription 6)
- BUB3 (BUB3 mitotic checkpoint protein)
- TRIP13 (thyroid hormone receptor interactor 13)
- CEP57 (centrosomal protein 57)

Score below 0.1, mostly text-mined (3):
CDKN2A, SMUG1, H3P10

Disease: Vaginal Neoplasms
UMLS: C0042258
